substrate adhesion-dependent cell spreading
Dictyostelium discoideum, Gene Ontology annotations

The morphogenetic process that results in flattening of a cell as a consequence of its adhesion to a substrate.

Identifier: GO:0034446
Synonyms: cell spreading during cell substrate adhesion; substrate adhesion dependent cell spreading
Parent terms: is a cell-substrate adhesion
Aspect: biological process
Evidence codes: IMP mutant phenotype

Genes annotated directly (1):
- enlA (actin binding protein): acts upstream of or within, IMP (happens during mitotic cytokinesis) PMID:17050732
